dol-P-Man:Man(1)GlcN-acyl-PI alpha-1,6-mannosyltransferase activity
Danio rerio, Gene Ontology annotations

Catalysis of the transfer of an alpha-D-mannosyl residue from dolichol-P-mannose to Man(1)-GlcN-acyl-PI, forming an alpha-(1->6)-D-mannosyl-D-mannose linkage. This transfers the second mannose to the GPI precursor.

Identifier: GO:0120563
Synonyms: glycosylphosphatidylinositol-mannosyltransferase II activity; GPI-MT-II activity
Parent terms: is a alpha-1,6-mannosyltransferase activity; is a GPI mannosyltransferase activity
Aspect: molecular function
Evidence codes: IBA biological aspect of ancestor

Genes annotated directly (1):
- pigv (phosphatidylinositol glycan anchor biosynthesis, class V): enables, IBA
